Gene set: PMC6099292-PMIC-18-na-s008.xlsx-Down Regulated Proteins-Gene Name
Species: Homo sapiens
Database: Enrichr library Rummagene signatures
Study: PMC6099292
Set type: gene sets mined from supplementary tables of open-access papers
Resource: https://rummagene.com/

Labelled down (155):
FKBP1A, GFPT1, THNSL1, FDFT1, PTMS, IPO4, FHL2, ATOX1, OGFOD1, CLUH, KPNA3, TBC1D1, TCEA1, TPT1, LANCL2, GGTLC3, UCHL3, MTHFD2, ADK, RB1CC1, CNNM3, MTHFD1L, CRYZ, CFL1, TRIP13,
BAG5, CRKL, OLFML3, HSP90AA1, CYBA, GMPPB, MPDZ, IMPDH1, RCC2, MOB1A, PPIL2, UBE2L5, SPECC1L, DRG2, HEBP2, RPS25, IMPDH2, LBR, ALAS1, TKT, CNN3, FKBP1C, NIPSNAP1, ACYP1, TK1,
NUDC, NHERF2, NNT, MT1X, EEFSEC, TFB2M, MTIF2, YTHDF2, TTC1, GGTLC2, TBCA, RANBP1, ARHGAP29, TOMM34, EIF5, CIP2A, ANXA6, RTN2, HINT1, CDC20, ATG7, KLC1, CNN2, SNX3, ACAA2,
FAIM, PTMA, GNPNAT1, LGALS8, CHEK2, DBN1, EPPK1, HSP90AA4P, KIF5B, SLFN5, ANLN, CISD1, ASCC3, ARHGEF10, MIF, BST2, CNOT7, PNP, LPCAT1, CCT6A, GGT3P, GFPT2, LRRC42, AK3, FLYWCH1,
UBE2V2, MT2A, SH2D4A, SNX9, GGTLC1, CNBP, HK2, ARHGEF1, RIOX2, RAB36, ETF1, CDC37, KLC2, NECAP2, PSPH, PBX2, FTL, PDCD5, TRMT2A, DNAJC9, GGT1, ARIH2, CSRP1, GGT2P, TPT1P8,
INA, UGDH, DDX21, FANCD2, NUDCD2, PHRF1, HMGA2, NUDT5, TRIP4, NOP9, GSTM4, PHLDB2, MAP3K7, FTH1, GNL3, LYPLA1, EPHA2, DNAJC15, HMGB1, FERMT2, PDLIM7, TRADD, GPT2, UBE2L3, FBP1,
DDTL, CCDC50, DDT, AHSA1, OPLAH
